Set: intracellular pH reduction (GO:0051452)
Species: Caenorhabditis elegans
Database: WormEnrichr library GO Biological Process AutoRIF Predicted zscore
Set type: genes predicted for the term from their co-expression with genes already linked to it

Genes (200):
marc-5, glb-24, Y71G10AR.4, aat-5, F21D12.3, ZC443.4, unc-103, amt-3, ilcr-1, cpx-2, glb-25, fmil-1, pdfr-1, prhg-1, srsy-2, dlk-1, che-12, kvs-3, exp-2, F32B5.7, gbb-1, lev-10, nkb-1, odr-3, unc-10,
DH11.5, frpr-5, F20D6.8, clh-2, cebp-1, unc-14, gpcp-1, ncx-4, mig-39, R02F11.2, lite-1, F32B5.6, dyn-1, ztf-17, C03H5.6, atgp-1, K05F1.6, hda-4, unc-104, sipa-1, pdf-1, F54G2.1, srr-4, T12A7.2, F37A8.5,
shl-1, ckr-2, glt-4, F07H5.5, F28E10.1, mapk-15, pde-3, kcnl-1, dop-5, H10E21.5, K02F2.5, fbxa-24, jip-1, nlp-13, T28B11.1, gpr-158, rbf-1, pitp-1, gar-2, K09E9.4, nhr-120, ptl-1, lim-9, T04C9.1, wdr-23,
unc-2, Y54G2A.26, sul-2, plc-1, dmsr-8, dop-2, unc-13, cpna-5, egl-8, W05F2.7, seb-3, gpa-7, npr-28, frm-8, mfsd-6, zfh-2, nlp-99, apt-9, egl-10, F53C3.5, daf-5, tom-1, mef-2, nlp-14, lec-3,
F54C9.7, gbb-2, trp-2, arcp-1, kcc-2, C44H9.5, fbxl-1, pde-4, mpz-1, pkc-1, unc-36, slo-2, tax-6, unc-53, aex-3, dgk-3, dkf-2, lin-14, syd-1, tpa-1, trk-1, klp-4, unc-18, dmsr-1, F57C7.4,
lgc-50, camt-1, flp-19, glc-3, frm-10, ida-1, K02A6.3, nlp-8, T28D6.5, unc-9, cdka-1, mgl-2, rgs-6, C26D10.6, scrm-1, lgc-39, unc-73, vhp-1, unc-7, F10E7.9, unc-11, kcnl-3, flp-1, hif-1, dgk-1,
nep-11, tent-5, pghm-1, frpr-9, unc-16, mec-18, twk-2, tyra-3, xbx-5, nhr-6, F46G10.2, jnk-1, rskn-2, nhr-182, tba-5, nca-2, Y43F8C.3, mgl-3, nrsn-1, npr-2, tbc-8, nrx-1, nhr-88, egl-21, abts-3,
aexr-3, olrn-1, ncs-2, sbt-1, gpa-3, eat-6, tub-2, nhr-138, nhr-157, atln-2, cab-1, exc-7, qui-1, unc-79, lgc-56, cha-1, nep-26, F28C1.3, kin-1, eat-4, flp-9, Y9C2UA.1, bug-1, dgk-5, pde-1
